Downregulation of ERBB2 signaling
Rattus norvegicus, Reactome, Enrichment Map gene sets

Identifier: 10185963
Note: members projected from human orthologs

Genes (26):
- Cdc37 (cell division cycle 37, HSP90 cochaperone)
- Akt3 (AKT serine/threonine kinase 3)
- Ptpn18 (protein tyrosine phosphatase, non-receptor type 18)
- Ubb (ubiquitin B)
- Akt2 (AKT serine/threonine kinase 2)
- Matk (megakaryocyte-associated tyrosine kinase)
- Erbb3 (erb-b2 receptor tyrosine kinase 3)
- Nrg3 (neuregulin 3)
- Hbegf (heparin-binding EGF-like growth factor)
- Btc (betacellulin)
- Ubbl1 (ubiquitin B like 1)
- Stub1 (STIP1 homology and U-box containing protein 1)
- Akt1 (AKT serine/threonine kinase 1)
- Ptpn12 (protein tyrosine phosphatase, non-receptor type 12)
- Usp8 (ubiquitin specific peptidase 8)
- Egfr (epidermal growth factor receptor)
- Erbb2 (erb-b2 receptor tyrosine kinase 2)
- Nrg2 (neuregulin 2)
- Rps27a (ribosomal protein S27a)
- Hsp90aa1 (heat shock protein 90 alpha family class A member 1)
- Ubc (ubiquitin C)
- Ereg (epiregulin)
- Rnf41 (ring finger protein 41)
- Cul5 (cullin 5)
- Egf (epidermal growth factor)
- Erbb4 (erb-b2 receptor tyrosine kinase 4)
